GO term: regulation of alcohol biosynthetic process
Species: Saccharomyces cerevisiae S288C
Database: Gene Ontology annotations
Description: Any process that modulates the frequency, rate or extent of alcohol biosynthetic process.
Identifier: GO:1902930
Synonyms: regulation of alcohol anabolism; regulation of alcohol biosynthesis; regulation of alcohol formation; regulation of alcohol synthesis
Parent terms: is a regulation of biosynthetic process; is a regulation of small molecule metabolic process
Regulates: regulates alcohol biosynthetic process
Child terms with annotated genes: regulation of inositol phosphate biosynthetic process (2); regulation of ergosterol biosynthetic process (7); regulation of thiamine biosynthetic process (4); regulation of inositol biosynthetic process (3); negative regulation of alcohol biosynthetic process (4); positive regulation of alcohol biosynthetic process (8)
Aspect: biological process
Evidence codes: IEA electronic annotation

Genes annotated directly (2):
- THI2 (Thi2p): involved in, IEA
- UME6 (DNA-binding transcriptional regulator UME6): involved in, IEA

Further genes annotated to more specific terms (14):
- HST1 (histone deacetylase HST1)
- THI3 (branched-chain-2-oxoacid decarboxylase THI3)
- SNF1 (AMP-activated serine/threonine-protein kinase catalytic subunit SNF1)
- RRI1 (COP9 signalosome catalytic subunit RRI1)
- MOT3 (Mot3p)
- DAP1 (Dap1p)
- RSP5 (NEDD4 family E3 ubiquitin-protein ligase)
- CBF1 (Cbf1p)
- KCS1 (inositol polyphosphate kinase KCS1)
- YPL062W (uncharacterized protein)
- ECM22 (Ecm22p)
- PDC2 (Pdc2p)
- DEP1 (Rpd3L histone deacetylase complex subunit DEP1)
- UPC2 (Upc2p)
